Kinase: PRKCH (protein kinase C eta)
Organism: Homo sapiens
Source: KEA3, PhosD.All library
Content: substrates predicted by PhosD

Predicted substrates (222):
ABI1, ABL1, ABL2, ADAP1, AKAP13, AKT1, AKT2, AKT3, ALK, ANKS1B, APBB1, ARHGEF11, ASAP1, ASAP2, AURKA, AURKB, AXL, BCAR1, BCR, BTK, CASK, CASKIN1, CBL, CBLB, CD2AP,
CDK1, CDK2, CDK5, CDK9, CHUK, CRK, CRKL, CSK, CSNK1A1, CSNK2A1, CTTN, CYTH1, CYTH2, DAB1, DAB2IP, DBNL, DDR1, DEF6, DNM1, DNM2, DOCK4, DOK1, DUSP3, DUSP9, DYRK2,
EGFR, EIF2AK2, ELMO2, EPB41L3, EPHA2, EPM2A, EPS8, ERBB2, ERBB3, ERBB4, FER, FGD1, FGD6, FLT1, FLT4, FRS2, FYN, GAB1, GAB2, GAB3, GRAP2, GRB2, GRB7, GSK3A, GSK3B,
GULP1, HCK, HECW2, HNRNPK, IGF1R, IGF2BP1, IKBKE, ILK, INPP5D, INSR, IRS1, IRS2, IRS4, ITGAD, ITGAL, ITGAM, ITGAX, ITGB2, ITK, ITSN2, JAK1, JAK2, KDR, KHDRBS1, KHDRBS2,
KHDRBS3, KHSRP, KIT, LCK, LCP2, LRRK1, LRRK2, LYN, MAP2K5, MAP3K1, MAP3K11, MAP3K14, MAP3K4, MAP3K5, MAPK1, MAPK10, MAPK13, MAPK3, MAPK8, MAPK8IP1, MAPK9, MARK2, MET, MPP1, MTOR,
MYLK, NCK2, NEB, NEDD9, NPM1, NPM3, NRBP1, NTRK1, NTRK2, NUMB, NUP50, OSBPL1A, PAK1, PAK2, PCBP1, PCBP2, PDGFRA, PDGFRB, PHLPP1, PIK3CG, PIK3R1, PIK3R2, PIM2, PLCG1, PLCG2,
PLK1, PRKACA, PRKCA, PRKCB, PRKCD, PRKCE, PRKCG, PRKCH, PRKCI, PRKCZ, PRKD1, PRKD2, PRKD3, PRKDC, PRMT2, PSMD4, PTK2, PTK2B, PTPN1, PTPN11, PTPN14, PTPN22, PTPN3, PTPN6, QKI,
RABGAP1, RASA1, RASSF1, RDX, RET, ROS1, RPS6KA1, RYK, SF1, SGK1, SGK3, SH2B3, SH3BP2, SH3KBP1, SH3PXD2A, SHANK2, SHB, SHC1, SLA, SLA2, SMURF1, SMURF2, SOCS1, SORBS3, SOS1,
SPTBN4, SRC, STAT1, STAT3, STAT5A, STAT5B, STK11, STK38, STYK1, SYK, TEK, TIE1, TJP1, TLN1, TLN2, TNK2, TRRAP, VASP, VAV1, WAS, WASL, ZAP70
